# regulation of embryonic development (GO:0045995)

Organism: Caenorhabditis elegans
Source: WormEnrichr library GO Biological Process GeneRIF Predicted zscore
Set type: genes predicted for the term from their co-expression with genes already linked to it

Genes (200):
mel-11, npp-3, citk-1, cdc-25.2, cdc-14, scc-3, unc-34, mig-38, baz-2, snf-6, ebax-1, dpy-27, chd-7, dog-1, bet-1, cnk-1, isw-1, snrp-200, lat-1, cnt-2, hcp-1, wve-1, ama-1, spk-1, cht-1,
plx-1, rga-4, ing-3, sur-2, gex-3, mask-1, tol-1, pqe-1, let-526, gld-4, smc-4, Y50D7A.8, coh-1, smc-3, tam-1, cmtr-1, W04A8.6, cbp-1, apc-17, sam-10, hrpu-1, pqn-59, F41H10.3, let-765, rin-1,
rbm-26, sftb-1, sas-1, jmjd-2, spt-5, swsn-7, maco-1, swsn-4, set-16, pqn-15, lron-11, sumv-1, gex-2, C32D5.10, K10C3.4, gei-4, daf-1, gei-8, chd-3, tmem-131, ten-1, cip-2A, egrh-3, csk-1, tlk-1,
mab-20, nhl-2, dpy-28, rbr-2, let-711, mes-4, phf-10, unc-84, F56C9.10, C52B9.8, src-1, lex-1, bet-2, mbk-2, rig-4, srgp-1, citk-2, swsn-1, igcm-3, pole-1, inx-3, dpy-21, Y48G1C.8, taf-2, capg-1,
npp-8, pqn-87, ubr-5, attf-3, lin-36, B0511.12, W05H9.4, hda-1, T09B4.5, unc-40, tsct-2, zyg-9, pkn-1, let-502, bltp-2, set-26, taf-6.2, ced-4, pqn-41, tres-1, kin-4, npp-7, M03C11.3, gsox-1, cdh-4,
math-33, prp-8, let-418, hmr-1, C06B8.7, dpy-22, dip-2, hmp-1, ssl-1, him-1, C50F2.2, ced-9, sax-7, mcd-1, F31A3.5, vab-1, ani-1, sax-3, zfp-1, hcp-6, scc-1, pqn-20, unc-71, lin-13, noca-1,
npp-10, fzr-1, mel-28, afd-1, lgl-1, egl-27, efn-4, cyk-4, ccr-4, pis-1, mtm-3, arid-1, pig-1, crb-1, F46H5.4, ppm-1.D, mcm-2, mrck-1, F53B3.5, alg-2, T24B8.7, apr-1, sup-17, mep-1, nrd-1,
top-2, icp-1, trr-1, T26C12.3, spat-3, pbrm-1, spr-5, F12F6.1, wnk-1, hrpr-1, sin-3, dpy-26, hmp-2, dhhc-8, pqn-80, pygo-1, emb-5, fbxc-51, par-3, cam-1, pqn-65, Y77E11A.7, xpo-1, sop-3, npp-14
